Resident memory effector cell, Undefined, Melanoma
Mus musculus, CellMarker 2.0

Papers: Low-dose targeted radionuclide therapy renders immunologically cold tumors responsive to immune checkpoint blockade. Science translational medicine 2021 (PMID 34261797)
Tissue: Undefined
Condition: Melanoma

Marker genes (2):
- CD8: experiment (PMID 34261797)
- Itgae (integrin alpha E, epithelial-associated): reported as CD103; experiment (PMID 34261797)
